Organism: Homo sapiens
Source: Harmonizome dataset Phosphosite Textmining Biological Term Annotations
Set type: biological term
Association: protein-biological term associations by occurrence of biological term in abstracts of publications describing phosphosite on protein
Measurement: association by text-mining

Genes (303):
ABI1, ABL1, ACE, ACTN1, ADD1, ADD2, AKAP13, AKAP9, AKT1, ANKRD6, ANXA2, APC, ARHGAP31, ARHGEF2, ARHGEF7, ARPC5, ASAP3, ATIC, ATM, ATR, AXIN1, BAD, BASP1, BCAR1, BCL2L11,
BLK, CACNA1C, CALD1, CAMK2B, CAMKK1, CANX, CAV1, CBL, CCDC6, CCT2, CD44, CDC20, CDC25C, CDH1, CDH2, CDH5, CDK5R1, CDKN1A, CDKN1B, CEACAM1, CEP55, CFL1, CHEK2, CKAP2, CLASP2,
CNN3, CORO1A, CORO1B, CREB1, CRK, CRKL, CRYAB, CSF1R, CSPG4, CTNNB1, CTTN, CUL3, DAB1, DAG1, DAPK1, DBNL, DCD, DCX, DLGAP1, DMBT1, DNM1, DNM1L, DNM2, DPYSL2, DRD2,
DSP, DSTN, DYNLT1, EEF2, EGFR, EIF2B5, EIF4EBP1, ELAVL1, ELK1, ENAH, ENOSF1, EPB41, EPHB1, EPHB2, EPS8, ERBB2, EVL, EZR, FES, FGFR1, FHOD1, FLII, FLNA, FLNC, FMR1,
FOXO1, FOXO3, FSCN1, GEM, GFAP, GIT1, GJA1, GNAQ, GP1BB, GRIA1, GSK3A, GSK3B, GTF2I, H3C1, HCLS1, HSP90AB1, HSPB1, HSPB6, ICAM3, IQGAP1, IQGAP2, IRS1, ISCU, ITGA4, ITGAL,
ITGB1, ITGB2, ITGB3, ITGB4, ITGB7, ITPKA, JUN, JUP, KCNK2, KDR, KEAP1, KLC2, KRT18, KRT8, L1CAM, LASP1, LATS1, LCP2, LEF1, LIMA1, LIMK1, LIMK2, LMTK1, LRP6, LSP1,
LYN, MACF1, MAP2, MAP2K1, MAP4, MAPK1, MAPK14, MAPK3, MAPK6, MAPK8, MAPK9, MAPKAPK2, MAPT, MARCKS, MARK3, MBP, MDM2, MED28, MEF2A, MEFV, MERTK, MFF, MIP, MSN, MUC1,
MVB12A, MYC, MYH10, MYH9, MYL12B, MYL9, MYLK, MYOM2, NEFL, NEFM, NEK9, NET1, NF2, NFE2L2, NFKBIA, NHERF1, NIFK, NOL3, NOS3, NPHS1, NTRK1, NTRK2, ODF2, P2RX7, PAK1,
PAK2, PALLD, PARD3, PDCD6IP, PDE3A, PDPK1, PECAM1, PFN1, PIK3C2A, PIP5K1C, PKN1, PLA2G4A, PLAU, PLCG1, PLEC, PODXL, PPP1R12A, PPP1R9A, PPP2CA, PRKAA1, PRKCB, PRKCE, PRKCI, PSEN1, PSMC5,
PSTPIP1, PTEN, PTK2, PTK2B, PTPN1, PTPN11, PTPN3, PTPN6, PVR, PXN, RAF1, RALB, RAPGEF1, RBX1, RDX, REEP4, RHOB, RIN1, ROCK1, RPH3A, RPS6, RPS6KA1, RPS6KB1, SAMD4B, SDC1,
SHC1, SIAH1, SIRT2, SLC4A1, SLC9A3, SMAD2, SMAD3, SNCA, SORBS3, SPEN, SPN, SPRY4, SPTA1, SPTAN1, SPTBN1, SRC, SSH1, STAT3, STK26, STK3, STK38, STK4, STMN1, SYN1, TAGLN,
TBCB, TCF4, TCF7L2, TGFB1I1, TIAM2, TP53, TPM1, TRIO, TRIOBP, TRIP6, TRPC3, UBE2R2, UPF1, VASP, VAV1, VAV3, VCL, VCP, VIM, WAS, WASF2, WASL, WIPF1, WWTR1, YAP1,
YES1, ZAP70, ZYX

Gene set: cytoskeletal
